dextrin catabolic process
Mus musculus, Gene Ontology annotations

The chemical reactions and pathways resulting in the breakdown of dextrin.

Identifier: GO:1901027
Synonyms: dextrin breakdown; dextrin catabolism; dextrin degradation
Parent terms: is a glucan catabolic process
Aspect: biological process
Evidence codes: IEA electronic annotation; ISO sequence orthology

Genes annotated directly (1):
- Mgam (maltase-glucoamylase): involved in, IEA; ISO
